Organism: Homo sapiens
Source: Harmonizome dataset TISSUES Experimental Tissue Protein Expression Evidence Scores
Set type: tissue
Association: protein-tissue associations by integrating evidence from experimental studies
Measurement: association by data aggregation

Genes (675):
RAB3A, HSP90AB1, CKB, DLG4, GDI1, ARF3, PRNP, CLU, HSPA8, APLP1, PTGIR, NEFL, UBC, NRGN, RPL10, SEPTIN3, RPL41, MBP, TPI1, ATP5F1D, GFAP, STXBP1, EEF1A2, UBB, ATP1A3,
TMSB4XP4, TUBA4A, SLC22A17, SLC17A7, ATP1B2, PSAP, ENO2, PLP1, EEF2, ALDOC, PCDH9, CST3, CUTA, ERG28, LCE1D, CAPNS1, CELF5, MADD, PPP1R9B, JUNB, HPCAL4, SLC6A1, CFL2, SLC25A3, PTMAP7,
EHD3, PRICKLE1, PCDHB6, LDOC1, ATXN7L3, SCG3, GLUD2, PDIA3, MUC2, SPMIP2, RTN4, RTN3, MAPRE3, NDRG3, NDRG4, SRSF5, SRI, NHP2, PCLO, DNAJC6, NRN1, RNF157, ATP6V1B2, NUCLEOLIN, GUK1,
ARHGDIA, HBA2, ATP9A, CLTC, TMEM59L, ATP6V1F, NDRG2, RETSAT, SEPTIN4, ST13, SPOCK2, CSRP1, ATP6V1A, NFE2L1, MLLT11, SOX9, GOLGA7, PTMS, RAD23A, CRYAB, LDHA, CFL1, CAMKV, COX4I1, ATP6V0E2,
AAK1, ENSA, PSIP1, MEA1, EIF5, NDUFA8, NDUFA3, COXFA4, SARS1, BSG, COA3, MOAP1, ATN1, SNAP25, SIRT2, WASF3, WASF1, PLEKHB1, VAMP2, VAMP1, BSN, INA, GAPDH, GNAO1, PNRC2,
CA11, SPP1, WSB2, PSME3IP1, CRIP2, FSCN1, EIF4G2, BHLHE40, B3GALT2, GPI, ATF4, RPL32, RPL34, CACNB1, CACNB3, TOB1, RUNDC3A, ATP1B1, NF1, NRAS, VXN, VSTM2A, PID1, NME7, MARCHF6,
LMO3, USF2, SLIRP, MAP7D1, C17orf58, PNMA1, MDH1, MDH2, MTSS2, DDN, DYNC1H1, NUP210L, UNC13A, RPL13A, OLFM1, EML6, DOCK3, GRIA2, GABRA1, PGAM1, FABP7, BCL7B, APEX1, CRMP1, PJA2,
PHF24, NUDT4, CLPTM1, AP3D1, CHGB, NSMF, GABBR2, NCAN, ZNF358, KIF5B, KIF5A, SLC25A4, SLC25A6, RPS4X, FOXC1, PPP2R2C, NNAT, KIF5C, USP48, RPL29, RPSA, RPS9, VDAC1, RPS2, RPS3,
RPS5, TPRG1L, HSP90AA1, RASD1, RPS27A, GPM6B, RTL8C, ATP6V1G2, SYT11, NFIX, CNTN1, ARL8A, TAF10, DYNLRB1, TSPAN7, SCAMP5, CYC1, LY6E, BHLHE41, NCDN, ST6GALNAC6, ABR, RPL28, RPL26, RPL21,
CLDN11, PRRC2A, PRRC2B, PRRC2C, STUB1, APLP2, PIP5K1C, SATB1, FKBP8, SPTAN1, ALDOA, MT3, MYO5A, LINGO1, BLCAP, PI4KA, EIF4B, EIF4H, CADM3, TPT1, GOT2, STX1B, ADD1, CNIH2, SF3B2,
SLC1A2, ATCAY, TRIM37, GOT1, STMN1, LDB1, PEA15, SPCS2, SUMO3, CNP, DUSP3, TECR, STMN3, TMOD2, PCSK1N, SULT4A1, TMSB4XP8, PAK1, CLIP3, ARF1, MAL, MEG3, AGT, AP2M1, PTP4A2,
PA2G4, PRKCZ, PRKCG, PRKCB, CDK5, MIR1244-1, POLR2K, POLR2A, POLR2E, PARK7, DHCR24, RPS16, RPS11, PCDHB14, GNAI2, ATP6AP2, ATP6AP1, FEZ1, IFITM2, RPS15, RPS18, MRFAP1, RAB11B, COX6B1, PCDHB13,
EIF4A2, PTPRN, PTPRS, RRAGA, KCNAB2, RPL15, TOMM34, AP3B2, MON1A, ELOB, ID2, IDS, ATP2B2, S100B, CLSTN3, PPP1CA, SRP9, WBP11, PABPC1L2A, HSBP1, DDX17, PGRMC1, HIVEP2, NGRN, NUCB1,
CLSTN1, CDK5R2, MIF, PPP2R1A, BTBD8, BRSK1, F8A2, RPL19, RPL18, RPL13, ADAR, SF3A1, GABARAPL2, GABARAPL3, GABARAPL1, SPARCL1, TRIR, PCBP1, PRRT2, C12orf57, COX8A, KIF3C, RAB5B, RAB5C, SHISA4,
NEDD8, SOD1, SH3GLB2, RPL37A, BAP1, TMEM130, CLDND1, TMBIM6, RPS29, RPS28, RPS20, RPS23, RPS24, RPS26, RABAC1, DDX24, SNCB, SNCG, AARS1, MAPT, MAP4, MAP2, HNRNPL, DCTN3, TF,
PPIA, SIRPA, TRAPPC1, WBP1, WBP2, DNASE1L1, EGR1, DYNLL2, DYNLL1, SST, KLK6, PLD3, DKK3, QDPR, EDF1, RTBDN, VPS52, ITM2B, CAMK2A, ITM2C, ACO2, HSPA1A, LAPTM4A, MT2A, TESPA1,
ARNT2, SV2B, SV2A, BSCL2, FTH1, AQP4, SCD, RPL5, RPL4, OS9, SLAIN1, PCMT1, CBX6, PEBP1, NREP, SNX32, COX6A1, HNRNPK, FASN, RPL6, RPL8, OAZ1, CNTNAP1, OTUB1, CAMTA2,
SERINC3, HIPK2, TMSB4X, HPCA, XRCC6, NLGN2, GABBR1, SHANK1, GBX2, PPT1, EPB41L1, MAP1S, FTL, CYFIP2, RTN1, TRMT112, COX5A, FAIM2, ADGRL1, BEX3, KLHDC3, SPRYD3, MAP1B, MAP1A, GHITM,
BEX1, BEX2, PSMB2, CAMKK2, PTPN11, CALM1, CALM2, NR1D1, SNAP91, RALBP1, ENO1, ODAD4, SYP, SYT5, SYT4, SYT1, MTCH1, RPL12, ABAT, LRRC4, USP11, NRCAM, GLUL, PHF23, UBA1,
PDP1, CTSD, CTSB, RHBDD2, KLC2, YWHAE, YWHAG, YWHAB, YWHAH, BASP1, CNBP, TSPYL1, TSPYL4, HNRNPA0, UBA52, SCN1B, CYTH2, DCXR, PFN2, CYP2D6, CALR, EEF1A1, MOBP, EEIG1, THRA,
TLE5, VSNL1, SLC38A2, SMARCC2, CKMT1B, H1-4, DDA1, RGS4, MOG, TUBA1A, TUBB, DGKZ, GPRC5B, FXYD1, CSNK2B, CIRBP, DBNDD2, SPARC, GIT1, GPRASP1, RHOB, NCS1, RPL31, RPL37, CNTN2,
RNASE1, MAST3, NABP2, GRM3, NPR3, IQSEC1, EIF4EBP2, NEFH, UCHL1, SS18L2, GNB1, GATM, HYOU1, CAMK2N1, HEPACAM, CBR1, FAM171B, RAB7A, NEFM, SLC25A23, CACNG7, DEFB125, KIF1B, KIF1A, FOXG1,
PAIP2, INPP5K, LGI3, CAMSAP2, CAP1, MTURN, NPTX1, CLCN4, TUBG1, RAC1, MLF2, CDK16, B3GNT6, IFI6, SLC35B2, LARP1, NAPA, NAPB, SLC44A2, ROGDI, GET3, DPYSL2, ATP1A1, ATP1A2, P4HB,
TP53INP2, CDK5R1, KANSL1, ANKRD40, NDUFB8, ANK2, FLOT1, ABCA2, RPH3A, RETREG2, FBXL16, GAP43, ATP2A2, LUZP6, TCEAL2, PEG3, TNFSF4, ENC1, NAP1L3, CPE, ATP5F1B, ATP5PD, ERMN, TTYH2, TTYH1,
CHN1, PREPL, KRT10, HSPB1, NAP1L2, BABAM1, TMSB10, PIP4K2B, PRPF8, DMTN, SNN, ATP5IF1, APOE, APOD, SPTBN1, SBDS, PMS2P5, APP, RFPL1, GRINA, GRIN1, ZC3H13, UBE2L3, BRD2, SRRM2,
MARCKS, CITED2, ATP5F1A, ATP6V0A1, H3-3B, PEG10, OGDH, DYNC1LI2, SYN1, ATP6V1C1, ARL6IP1, ARL6IP5, REEP2, NCAM1, PIK3R1, LIMK1, BNIP3L, BCAS1, MAPK8IP1, MAPK8IP2, KRABD3, ENHO, GABRG2, CCNI, BTF3,
CELSR2, PRKAR1A, MAPK8IP3, EIF3C, LAMP1, ATP6V0C, ARHGEF9, USP22, TBCB, AK1, ANKRD36, TYRO3, PTGDS, CANX, AMER2, AP1S2, ATP6V0B, PKM, MRFAP1L1, FGF17, GSK3A, PURA, ACTB, SF1, NAP1L5

Gene list: parietal lobe
The upper central lobe of the cerebral hemisphere, separated from the temporal lobe below by the lateral sulcus, but continuous at the posterior end of that sulcus, and separated from the frontal lobe by the central sulcus. Behind, it is continuous with the occipital lobe on the lateral surface, but separated from it by the parietooccipital sulcus on the medial surface. (BRENDA Tissue and Enzyme Source Ontology, BTO_0001001)
